PMC4909989-ncomms11840-s2.xlsx-up-regulate-Unnamed 1
Homo sapiens, Enrichr library Rummagene signatures

Study: PMC4909989
Set type: gene sets mined from supplementary tables of open-access papers
Resource: https://rummagene.com/

Labelled up (283):
AAAS ABCC5 ADAM17 ADAM19 ADNP AKTIP ALG3 ALKBH7 ANKRD1 ANXA4 ARF4 ARID5A ARID5B ARL8A ASIC5 ATF3 ATG3 ATP5MK ATP6V1E1 BEND3 BTNL9 BZW2 CALHM5 CALR CAMK2N2
CAMKMT CARMIL1 CCDC43 CCS CD47 CD83 CD9 CDC26 CDC42 CDCA8 CDH2 CDK7 CDKN1C CELF5 CENATAC CENPK CETN2 CGAS CHAF1B CHIC2 CLNS1A COG4 COG6 COPS8 COQ7
CORIN COX7A2 COX7A2P2 CSNK2A1 CSNK2A2 CSNK2A3 CTDNEP1 CXCL14 CXXC1 CYP2D6 CYP2D7 CZIB DAAM1 DDX11 DDX11L8 DDX12P DECR1 DMKN DNAJC2 DPM2 DPY30 DUSP3 EBAG9 ECI2 EFEMP2
EFNA2 EFNA5 EIF1B ELL2 ELOF1 EMC7 EMX2 ETFA EXOSC9 FAM216A FASTK FDX2 FGGY FHL1 FKBP6 FOXL2 FOXP1 FST FZD5 G6PC3 GABARAPL1 GABARAPL3 GLRX5 GLT8D2 GNG10
GNPAT GPI GPR108 GPR85 GSTM2 GTF2F2 GTF3C3 HDDC2 HIKESHI HMGB3 HPF1 IFT27 INTS8 ISCU JAZF1 KATNA1 KCNJ13 KIAA0408 KLC4 KLF15 KLRC2 KLRC4 KNSTRN KRT86 LAMTOR4
LCOR LIG3 LNX1 LRRC34 LRRC42 LRRC45 LRRC8D LRRTM2 LYPD4 LYPLA1 MAGEB1 MAGEB2 MAGEB4 MED10 MED22 MFAP1 MIX23 MLLT3 MMADHC MMS22L MOAP1 MPHOSPH10 MRPL18 MRPL32 MRPL40
MRPL53 MRPS2 MSX1 MTFR1 MTLN NAA15 NAF1 NALF1 NCK2 NCS1 NDUFB1 NEU1 NEUROD2 NKG7 NOAZFP NOP10 NOVA1 NRP1 NSMCE3 NT5C3A NUBP1 NUCB2 NUDT19 NUDT2 NXT1
OSGIN1 PAFAH1B2 PAM16 PARK7 PCNA PHACTR3 PHF5A PHTF1 PIGO PIH1D2 PKIB POLR2K PPIL3 PPP2CB PRAF2 PRCP PRDM2 PRICKLE2 PRIMPOL PRXL2C PSAT1 PSMB9 PTCD1 PTP4A1 PTS
PTTG1 PTTG2 PTTG3P PWWP2B RAB12 RASAL1 RBL2 RBM4B RC3H1 RGP1 RIN2 RIOK1 RNASEK RNF168 RNF169 RNF214 RNF215 RPIA RPP21 RPP25L RPRML RPS6KB2 RPUSD3 RRAGA RSPRY1
RUFY3 SAP30 SEC61G SEMA4D SFT2D1 SGCE SIGLEC14 SIGLEC5 SIRT2 SIRT6 SKIL SLC35F1 SLC71A2 SLITRK2 SMIM1 SMIM30 SMURF2 SNX24 SOX9 SPCS1 SPINT1 SRGAP1 STAG2 STARD3NL STRADA
TACO1 TAF13 TAP2 TBL3 TBP TEAD4 TFAP4 THRAP3 TIMM17A TLE1 TMEM51 TMEM59 TNFSF12 TNFSF12-TNFSF13 TOMM6 TRA2A TRAF2 TSPAN17 TTLL12 UBA3 UBE2V2 UCP2 UGCG UQCR11 USO1
VAMP7 VAX1 WNK3 WWP1 ZBP1 ZDHHC12 ZNF880 ZNRD2
